Organism: Homo sapiens
Source: Harmonizome dataset PFOCR Pathway Figure Associations 2024
Set type: pathway
Association: protein-pathway associations extracted from figures in published literature
Measurement: association by literature curation

Genes (8):
MYD88, MMP9, IRF3, CD14, EGR1, STAT1, TLR4, STAT2

Gene set: PMC3095763__F1
Toll-like receptor Signaling in Neural Plasticity and Disease (Pathway Figure Optical Character Recognition, )
Study: PMC3095763
Link: https://pfocr.wikipathways.org/figures/PMC3095763__F1.html
